Organism: Macaca mulatta
Source: Gene Ontology annotations
Aspect: biological process
Evidence codes: IBA biological aspect of ancestor; IEA electronic annotation; ISS sequence or structural similarity

Genes annotated directly (5):
- PCARE (photoreceptor cilium actin regulator): involved in, IBA
- AHI1 (Abelson helper integration site 1): involved in, ISS
- CDHR1 (cadherin related family member 1): involved in, IEA
- LOC696443: involved in, IBA; IEA
- A0A1D5QA68: involved in, IBA

GO term: photoreceptor cell outer segment organization
A process that is carried out at the cellular level and results in the assembly, arrangement of constituent parts, or disassembly of the outer segment of a photoreceptor cell, a sensory cell that reacts to the presence of light. The outer segment of the photoreceptor cell contains the light-absorbing materials.
Identifier: GO:0035845
Synonyms: photoreceptor cell outer segment organisation; photoreceptor outer segment organization
Parent terms: is a cellular component organization; part of photoreceptor cell development
